Organism: Mus musculus (genes given as human orthologs)
Source: Harmonizome dataset MPO Gene-Phenotype Associations
Set type: phenotype
Association: gene-phenotype associations from phenotyping studies of knockout mice
Measurement: association by various assays depending on phenotype

Genes (7):
SCN5A NUP155 RYR2 FKBP1B ACE PITX2 PLN

Gene list: atrial fibrillation
A heart conduction disease that is characterized by uncoordinated electrical activity in the heart's upper chambers (the atria), which causes the heartbeat to become fast and irregular and has symptoms palpitations, weakness, fatigue, lightheadedness, dizziness, confusion, shortness of breath and chest pain. (Human Disease Ontology, DOID_0060224)
Link: http://www.informatics.jax.org/searches/Phat.cgi?id=MP:0008543
